15735639
Homo sapiens, miEAA, miRBase Pubmed precursor

microRNAs (9):
hsa-mir-365a, hsa-mir-365b, hsa-mir-3665, hsa-mir-3666, hsa-mir-429, hsa-mir-448, hsa-mir-449a, hsa-mir-450a-1, hsa-mir-450a-2
